membrane bending activity
Aspergillus nidulans FGSC A4, Gene Ontology annotations

The activity of bending or deforming a membrane. This activity can occur by multiple mechanisms including the insertion amphipathic domains into one or both leaflets.

Identifier: GO:0180020
Parent terms: is a molecular_function
Aspect: molecular function
Evidence codes: IBA biological aspect of ancestor; IEA electronic annotation

Genes annotated directly (2):
- ANIA_01093 (dynamin-related GTPase MGM1): enables, IEA
- ANIA_06689 (uncharacterized protein): enables, IBA
